Organism: Xenopus laevis
Source: Alliance of Genome Resources disease annotations
Evidence codes: IEA electronic annotation

Associated genes (33):
- ache.L (acetylcholinesterase (Cartwright blood group) L homeolog): marker via orthology, IEA based on ACHE (Hsa)
- ache.S (acetylcholinesterase (Cartwright blood group) S homeolog): marker via orthology, IEA based on ACHE (Hsa)
- edn3.L (endothelin-3 L homeolog): implicated via orthology, IEA based on EDN3 (Hsa)
- edn3.S (endothelin-3 S homeolog): implicated via orthology, IEA based on EDN3 (Hsa)
- ednrb.L (endothelin receptor type B L homeolog): implicated via orthology, IEA based on EDNRB (Hsa)
- ednrb.S (endothelin receptor type B S homeolog): implicated via orthology, IEA based on EDNRB (Hsa)
- gdnf.L (glial cell derived neurotrophic factor L homeolog): implicated via orthology, IEA based on GDNF (Hsa)
- gdnf.S (glial cell derived neurotrophic factor S homeolog): implicated via orthology, IEA based on GDNF (Hsa)
- gstm1.S (glutathione S-transferase mu 1 S homeolog): implicated via orthology, IEA based on GSTM1 (Hsa)
- gstt1.L (glutathione S-transferase theta 1 L homeolog): implicated via orthology, IEA based on GSTT1 (Hsa)
- hdac8.L (histone deacetylase 8 L homeolog): marker via orthology, IEA based on HDAC8 (Hsa)
- kit.L (KIT proto-oncogene receptor tyrosine kinase L homeolog): marker via orthology, IEA based on KIT (Hsa)
- kit.S (KIT proto-oncogene receptor tyrosine kinase S homeolog): marker via orthology, IEA based on KIT (Hsa)
- ngfr.L (nerve growth factor receptor L homeolog): marker via orthology, IEA based on NGFR (Hsa)
- ngfr.S (nerve growth factor receptor S homeolog): marker via orthology, IEA based on NGFR (Hsa)
- nrtn.L (neurturin L homeolog): implicated via orthology, IEA based on NRTN (Hsa)
- nrtn.S (neurturin S homeolog): implicated via orthology, IEA based on NRTN (Hsa)
- ntrk1.L (neurotrophic receptor tyrosine kinase 1 L homeolog): marker via orthology, IEA based on NTRK1 (Hsa)
- ntrk1.S (neurotrophic receptor tyrosine kinase 1 S homeolog): marker via orthology, IEA based on NTRK1 (Hsa)
- ret.L (ret proto-oncogene L homeolog): implicated via orthology, IEA based on RET (Hsa)
- ret.S (ret proto-oncogene S homeolog): implicated via orthology, IEA based on RET (Hsa)
- shh.L (sonic hedgehog L homeolog): implicated via orthology, IEA based on SHH (Hsa)
- shh.S (sonic hedgehog S homeolog): implicated via orthology, IEA based on SHH (Hsa)
- slc2a1.L (solute carrier family 2 (facilitated glucose transporter), member 1 L homeolog): marker via orthology, IEA based on SLC2A1 (Hsa)
- slc2a1.S (solute carrier family 2 (facilitated glucose transporter), member 1 S homeolog): marker via orthology, IEA based on SLC2A1 (Hsa)
- sox10.L (SRY-box 10 L homeolog): implicated via orthology, IEA based on SOX10 (Hsa)
- sox10.S (SRY-box 10 S homeolog): implicated via orthology, IEA based on SOX10 (Hsa)
- stx1a.L (syntaxin 1A L homeolog): implicated via orthology, IEA based on STX1A (Hsa)
- stx1a.S (syntaxin 1A S homeolog): implicated via orthology, IEA based on STX1A (Hsa)
- wnt8b.L (Wnt family member 8B L homeolog): implicated via orthology, IEA based on WNT8B (Hsa)
- wnt8b.S (Wnt family member 8B S homeolog): implicated via orthology, IEA based on WNT8B (Hsa)
- zeb2.L (zinc finger E-box binding homeobox 2 L homeolog): implicated via orthology, IEA based on ZEB2 (Hsa)
- zeb2.S (zinc finger E-box binding homeobox 2 S homeolog): implicated via orthology, IEA based on ZEB2 (Hsa)

Further genes annotated to more specific terms (1):
kifbp.S

Disease: Hirschsprung's disease
A megacolon that is characterized by a blockage of the large intestine due to improper muscle movement in the bowel.
Identifier: DOID:10487
Synonyms: aganglionic megacolon; colonic aganglionosis; congenital intestinal aganglionosis; congenital megacolon; Hirschsprung disease; Hirschsprungs disease
Parent terms: is a megacolon; is a Digestive System Abnormalities
Child terms with annotated genes: Goldberg-Shprintzen syndrome (1); Mowat-Wilson syndrome (2); PCWH syndrome (2); Waardenburg Syndrome Type 4 (6)
